Fourth Cranial Nerve Paresis
Homo sapiens, Harmonizome dataset DisGeNET Gene-Disease Associations

Link: https://www.disgenet.org/browser/0/1/0/C0271375
Set type: disease
Association: gene-disease associations curated from genetic association studies
Measurement: genetic association by data aggregation from genome-wide association and other genetic association studies

Genes (12):
AIP APC CDH23 DCTN6 IFI27 MEN1 PSMD9 TICAM2 TMED7 TMED7-TICAM2 TXN ZNRD2
